Organism: Homo sapiens
Source: miEAA, miRTarBase mature

microRNAs (45):
- hsa-miR-508-5p
- hsa-miR-6888-5p
- hsa-let-7b-5p
- hsa-miR-6729-5p
- hsa-miR-485-5p
- hsa-miR-3929
- hsa-let-7i-5p
- hsa-miR-18a-3p
- hsa-miR-4684-5p
- hsa-miR-4500
- hsa-miR-766-3p
- hsa-miR-6849-3p
- hsa-miR-7160-5p
- hsa-let-7g-5p
- hsa-miR-4793-3p
- hsa-miR-7977
- hsa-miR-6499-5p
- hsa-miR-1199-3p
- hsa-miR-202-3p
- hsa-miR-98-5p
- hsa-miR-7703
- hsa-miR-24-3p
- hsa-let-7e-5p
- hsa-miR-4486
- hsa-miR-939-3p
- hsa-let-7d-5p
- hsa-miR-6720-5p
- hsa-miR-4458
- hsa-let-7f-5p
- hsa-miR-6512-3p
- hsa-miR-6884-5p
- hsa-miR-665
- hsa-let-7a-5p
- hsa-miR-3157-3p
- hsa-miR-3613-3p
- hsa-miR-4649-5p
- hsa-miR-18b-3p
- hsa-miR-4284
- hsa-miR-548c-3p
- hsa-let-7c-5p
- hsa-miR-7162-3p
- hsa-miR-3178
- hsa-miR-661
- hsa-miR-4478
- hsa-miR-548an

microRNA set: DNA2
